GO term: cell division
Species: Danio rerio
Database: Gene Ontology annotations
Description: The process resulting in division and partitioning of components of a cell to form more cells; may or may not be accompanied by the physical separation of a cell into distinct, individually membrane-bounded daughter cells.
Identifier: GO:0051301
Parent terms: is a cellular process
Child terms with annotated genes: cytokinesis (50); spermatogonial cell division (1); asymmetric cell division (2); epidermal cell division (1); stem cell division (1); embryonic cleavage (5); spermatocyte division (1); neuroblast division (1)
Aspect: biological process
Evidence codes: IBA biological aspect of ancestor; IEA electronic annotation; IMP mutant phenotype

Genes annotated directly (5):
- anapc7 (anaphase promoting complex subunit 7): involved in, IBA
- dhx8 (DEAH-box helicase 8): acts upstream of or within, IMP PMID:22411201
- fbxo5 (F-box protein 5): acts upstream of or within, IMP PMID:20146251
- rgs14a (regulator of G protein signaling 14a): involved in, IBA
- si:dkey-12j5.1 (si:dkey-12j5.1): involved in, IBA

Genes annotated directly: involved in, IEA (21):
anapc4 cdc25b cks2 dsn1 klhl22 knl1 lzts2a lzts2b septin2 si:ch211-195o20.7 si:ch211-269e2.1 ska1 ska2 spag5 specc1lb stag1a stag1b stag2a stag2b stag3 zgc:63587

Further genes annotated to more specific terms (54):
- si:ch211-285c6.1 (si:ch211-285c6.1)
- rtkna (rhotekin a)
- rock1 (Rho-associated, coiled-coil containing protein kinase 1)
- klhdc8b (kelch domain containing 8B)
- anln (anillin, actin binding protein)
- unc119a1 (unc-119 lipid binding chaperone a1)
- vgll4a (vestigial-like family member 4a)
- topaz1 (testis and ovary specific TOPAZ 1)
- septin5b (septin 5b)
- spire2 (spire-type actin nucleation factor 2)
- septin3 (septin 3)
- si:ch73-170d6.2 (si:ch73-170d6.2)
- map9 (microtubule-associated protein 9)
- cdh1 (cadherin 1, type 1, E-cadherin (epithelial))
- chmp4bb (charged multivesicular body protein 4Bb)
- si:ch211-282j17.13 (si:ch211-282j17.13)
- pdcd6ip (programmed cell death 6 interacting protein)
- septin15 (septin 15)
- mtmr4 (myotubularin related protein 4)
- septin9b (septin 9b)
- cep55l (centrosomal protein 55 like)
- rhocb (ras homolog family member Cb)
- ythdf2 (YTH N6-methyladenosine RNA binding protein F2)
- aurkb (aurora kinase B)
- zfyve26 (zinc finger, FYVE domain containing 26)
- snap25a (synaptosome associated protein 25a)
- septin8a (septin 8a)
- snx9b (sorting nexin 9b)
- sdc4 (syndecan 4)
- snx18a (sorting nexin 18a)
- septin12 (septin 12)
- spast (spastin)
- kif23 (kinesin family member 23)
- piezo1 (piezo type mechanosensitive ion channel component 1 (Er blood group))
- septin8b (septin 8b)
- dchs1b (dachsous cadherin-related 1b)
- snx9a (sorting nexin 9a)
- spire1a (spire-type actin nucleation factor 1a)
- mapk14a (mitogen-activated protein kinase 14a)
- iqgap2 (IQ motif containing GTPase activating protein 2)
- kcng4b (potassium voltage-gated channel modifier subfamily G member 4b)
- sass6 (SAS-6 centriolar assembly protein)
- nusap1 (nucleolar and spindle associated protein 1)
- arl3b (ARF like GTPase 3b)
- mtmr3 (myotubularin related protein 3)
- kl (klotho)
- rock2b (rho-associated, coiled-coil containing protein kinase 2b)
- jtb (jumping translocation breakpoint)
- chmp4ba (charged multivesicular body protein 4Ba)
- ect2 (epithelial cell transforming 2)
- rtknb (rhotekin b)
- anxa11a (annexin A11a)
- septin6 (septin 6)
- si:dkey-88n24.11 (si:dkey-88n24.11)
